Diverticulosis
Homo sapiens, Enrichr library DisGeNET

Set type: genes associated with a disease
Resource: https://www.disgenet.org

Genes (12):
- HPGD (15-hydroxyprostaglandin dehydrogenase)
- TAC1 (tachykinin precursor 1)
- COL3A1 (collagen type III alpha 1 chain)
- PTGS2 (prostaglandin-endoperoxide synthase 2)
- TIMP2 (TIMP metallopeptidase inhibitor 2)
- TACR2 (tachykinin receptor 2)
- AASDHPPT (aminoadipate-semialdehyde dehydrogenase-phosphopantetheinyl transferase)
- PTGS1 (prostaglandin-endoperoxide synthase 1)
- MT-CO1 (mitochondrially encoded cytochrome c oxidase I)
- NPHS1 (NPHS1 adhesion molecule, nephrin)
- P2RY1 (purinergic receptor P2Y1)
- MT-CO2 (mitochondrially encoded cytochrome c oxidase II)
